CD2AP (Homo sapiens): relations recorded in curated interaction databases

CD2AP interacts with ABL1 (IntAct) [PMID 17474147]; ACTB (BioGRID) [PMID 34079125]; ACTC1 (BioGRID) [PMID 17606992]; AHCY (IntAct) [PMID 28877994]; AIMP2 (BioGRID) [PMID 35831314]; AKT1 (BioGRID) [PMID 24462114]; ANKS1A (IntAct) [PMID 31413325]; ANKS1B (IntAct) [PMID 31413325]; ANLN (BioGRID) [PMID 31586073]; ARAP3 (BioGRID) [PMID 17314030]; ARFGAP1 (BioGRID) [PMID 35271311]; ARHGAP11A (BioGRID) [PMID 35271311]; ARHGAP17 (IntAct/BioGRID) [PMID 16678097, 32203420, 35831314]; ARHGAP18 (BioGRID) [PMID 35271311]; ARHGAP44 (IntAct/BioGRID) [PMID 28514442, 32203420, 33961781]; ARHGEF10 (BioGRID) [PMID 22863883]; ASAP1 (IntAct/BioGRID) [PMID 15632162, 31413325]; ASNS (BioGRID) [PMID 26344197]; ATP6AP2 (IntAct/BioGRID) [PMID 26496610]; BAP1 (BioGRID) [PMID 35446349]; BCAR1 (BioGRID/HPRD) [PMID 10339567, 12618476]; BICD2 (BioGRID) [PMID 28718761]; BLNK (IntAct/BioGRID) [PMID 21822214]; BRCC3 (BioGRID) [PMID 22863883]; BTD (BioGRID) [PMID 35831314].
CD2AP interacts with C17orf49 (BioGRID) [PMID 33961781]; CAPZA1 (BioGRID/HPRD) [PMID 12690097, 20697350, 22706086, 33961781, 35831314]; CAPZA2 (IntAct/BioGRID) [PMID 20697350, 26186194, 26496610, 28514442, 33961781]; CAPZB (BioGRID) [PMID 20697350, 22706086, 33961781, 35271311, 35831314]; CBL (BIND/IntAct/DIP/BioGRID/HPRD) [PMID 11067845, 12559036, 12618476, 12672817, 15128873, 17020880 and 7 more]; CBLB (IntAct/BioGRID) [PMID 17020880, 23663663]; CBLC (BioGRID) [PMID 18753381]; CCDC6 (BioGRID) [PMID 22863883]; CCNF (BioGRID) [PMID 36114006]; CD2 (IntAct/BioGRID/HPRD) [PMID 9741631, 12618476, 12690097, 17020880, 23663663]; CDH1 (BioGRID) [PMID 25468996]; CERS2 (BioGRID) [PMID 33961781]; CFTR (IntAct) [PMID 36012204]; CHMP4B (BioGRID) [PMID 31586073]; CIAO3 (BioGRID) [PMID 35831314]; CIRBP (BioGRID) [PMID 35831314]; CLTA (BioGRID) [PMID 35271311]; CRK (IntAct/BioGRID) [PMID 31980649]; CSNK2A1 (BioGRID) [PMID 35271311]; CSTF2 (BioGRID) [PMID 26344197]; CTTN (IntAct/BioGRID) [PMID 12672817, 28877994]; CUL3 (BioGRID) [PMID 35831314]; DACH2 (IntAct/BioGRID) [PMID 28514442, 33961781]; DCAF15 (BioGRID) [PMID 31452512]; DCTN1 (IntAct) [PMID 31413325].
CD2AP interacts with DDN (IntAct) [PMID 31413325]; DNM2 (DIP/BioGRID) [PMID 12672817, 19523899]; DPH5 (BioGRID) [PMID 26344197]; E2F1 (BIND) [PMID 12808131]; EGFR (BioGRID) [PMID 12672817]; EIF5 (BioGRID) [PMID 35271311]; ELP1 (BioGRID) [PMID 22863883]; ELP2 (BioGRID) [PMID 22863883]; ESR1 (IntAct/BioGRID) [PMID 31527615]; FOXO1 (BioGRID) [PMID 36964488]; FRS3 (BioGRID) [PMID 23279575]; FYN (IntAct/HPRD) [PMID 10339567, 17474147, 31413325]; GALE (BioGRID) [PMID 26344197]; GAS2L1 (BioGRID) [PMID 33961781]; GBF1 (BioGRID) [PMID 31519766]; GRB2 (IntAct/BioGRID/HPRD) [PMID 10339567, 17072306, 19380743, 21706016, 21988832]; GZMB (BioGRID) [PMID 17283187]; H2AC4 (BioGRID) [PMID 27248496]; H2AC8 (BioGRID) [PMID 27248496]; HBP1 (IntAct/BioGRID) [PMID 18654987]; HCK (IntAct/HPRD) [PMID 12029088]; HDAC1 (BioGRID) [PMID 34709266]; HNRNPA2B1 (BioGRID) [PMID 35271311]; HNRNPH1 (BioGRID) [PMID 26760575]; HNRNPL (BioGRID) [PMID 28611215].
CD2AP interacts with HNRNPR (BioGRID) [PMID 22863883]; HOXC11 (IntAct/BioGRID) [PMID 18654987]; HSPA8 (BioGRID) [PMID 32687490]; HUWE1 (BioGRID) [PMID 22863883]; IGF2BP1 (BioGRID) [PMID 30581152]; IMPDH2 (BioGRID) [PMID 26344197]; INO80E (BioGRID) [PMID 33961781]; INPP5D (BioGRID) [PMID 22706086]; INPPL1 (BioGRID) [PMID 17314030]; IQGAP1 (IntAct) [PMID 22662192]; IRS1 (BioGRID) [PMID 29729186]; ITGA4 (BioGRID) [PMID 22623428]; KBTBD4 (BioGRID) [PMID 33417871]; KDM1A (BioGRID) [PMID 34709266]; KHDRBS1 (IntAct/BioGRID) [PMID 22745667, 31413325]; KIF14 (BioGRID) [PMID 31586073]; KIF15 (IntAct/BioGRID) [PMID 26496610]; KIF23 (IntAct/BioGRID) [PMID 26496610, 31586073]; LAMC1 (BioGRID) [PMID 35831314]; LARP7 (BioGRID) [PMID 22863883]; LCP2 (IntAct/DIP) [PMID 19523899]; LMNA (BioGRID) [PMID 22412018]; LOX (BioGRID) [PMID 24167568]; MACF1 (IntAct) [PMID 31413325]; MAPRE1 (BioGRID) [PMID 29162697].
CD2AP interacts with MAPT (BioGRID) [PMID 35831314]; MAX (BIND) [PMID 12808131]; MBIP (IntAct) [PMID 31413325]; MED4 (IntAct/BioGRID) [PMID 25281560]; MICAL3 (IntAct) [PMID 27528609]; MICALL1 (BioGRID) [PMID 33961781]; MMUT (BioGRID) [PMID 35831314]; MORF4L1P2 (BioGRID) [PMID 20697350]; MRPL12 (IntAct/BioGRID) [PMID 28514442, 33961781]; MSN (BioGRID) [PMID 26344197]; MTA2 (BioGRID) [PMID 22863883]; MVB12A (IntAct/BioGRID/HPRD) [PMID 16895919, 17853893, 20654576, 31413325]; MYC (BIND) [PMID 12808131]; MYO1C (BioGRID) [PMID 35831314]; MYO6 (BioGRID) [PMID 35831314]; NAB2 (BioGRID) [PMID 35831314]; NAPA (IntAct) [PMID 28877994]; NAPG (IntAct) [PMID 28877994]; NF2 (BioGRID) [PMID 26549023]; NIT1 (BioGRID) [PMID 26344197]; NOLC1 (BioGRID) [PMID 22863883]; NPHS1 (BioGRID/HPRD) [PMID 10997929, 20457601]; NPHS2 (BioGRID/HPRD) [PMID 11733557, 20457601]; NPLOC4 (BioGRID) [PMID 26344197]; NR2C2 (IntAct/BioGRID) [PMID 18654987].
CD2AP interacts with NR3C1 (BioGRID) [PMID 22863883]; NR4A1 (IntAct/BioGRID) [PMID 18654987]; NRAS (BioGRID) [PMID 22939629]; NRBP1 (BioGRID) [PMID 22863883]; PALS1 (BioGRID) [PMID 35831314]; PATJ (BioGRID) [PMID 35831314]; PCBP1 (BioGRID) [PMID 35102251]; PDCD6IP (IntAct/BioGRID/HPRD) [PMID 17428861, 17853893, 31413325]; PFDN2 (BioGRID) [PMID 26344197]; PHGDH (IntAct) [PMID 28877994]; PHLPP1 (BioGRID) [PMID 33397691]; PIK3R1 (HPRD) [PMID 10339567]; PKD2 (HPRD) [PMID 10913159]; PLEKHA4 (BioGRID) [PMID 31091453]; PLEKHA7 (IntAct) [PMID 28877994]; PML (BioGRID) [PMID 34795231]; PPA2 (BioGRID) [PMID 26344197]; PPM1H (BioGRID) [PMID 35831314]; PRDX6 (BioGRID) [PMID 26344197]; PRKN (BioGRID) [PMID 35509820]; PRNP (BioGRID) [PMID 36543142]; PSIP1 (BioGRID) [PMID 23508102]; PSMB10 (BioGRID) [PMID 35271311]; PSMC5 (BioGRID) [PMID 33961781]; PSTPIP1 (HPRD) [PMID 12530983].
CD2AP interacts with PTGES3 (IntAct/BioGRID) [PMID 21988832]; PTPN23 (DIP) [PMID 19523899]; RAB4A (BioGRID/HPRD) [PMID 12559036]; RABEP2 (BioGRID) [PMID 22863883]; RACGAP1 (IntAct/BioGRID) [PMID 26496610, 28514442, 33961781]; RCOR1 (BioGRID) [PMID 34709266]; RHBDD1 (BioGRID) [PMID 31177093]; RHBDF2 (BioGRID) [PMID 31177093]; RICTOR (BioGRID) [PMID 35973513]; RIN3 (IntAct/BioGRID) [PMID 32552912]; RNF41 (BioGRID) [PMID 29560723]; RPGRIP1L (IntAct/BioGRID) [PMID 26638075]; RPN1 (IntAct) [PMID 28877994]; RPRD1B (IntAct) [PMID 28877994]; RPSA (IntAct) [PMID 28877994]; RRBP1 (IntAct) [PMID 28877994]; RSPRY1 (IntAct) [PMID 28877994]; SAFB (IntAct) [PMID 28877994]; SCPEP1 (BioGRID) [PMID 26344197]; SDC4 (IntAct) [PMID 28877994]; SEC13 (IntAct) [PMID 28877994]; SEC23A (IntAct) [PMID 28877994]; SEC23B (IntAct) [PMID 28877994]; SEC24C (IntAct/BioGRID) [PMID 26344197, 28877994]; SEC24D (BioGRID) [PMID 26344197].
CD2AP interacts with SEC31A (BioGRID) [PMID 35831314]; SEH1L (IntAct) [PMID 28877994]; SEMA7A (IntAct) [PMID 28877994]; SEPHS1 (IntAct) [PMID 28877994]; SEPTIN2 (IntAct) [PMID 28877994]; SEPTIN7 (IntAct) [PMID 28877994]; SEPTIN9 (BioGRID) [PMID 35831314]; SERPINH1 (IntAct) [PMID 28877994]; SET (IntAct) [PMID 28877994]; SETD1A (IntAct) [PMID 28877994]; SETX (IntAct/BioGRID) [PMID 28514442, 33961781]; SF1 (IntAct) [PMID 28877994]; SFN (IntAct/BioGRID) [PMID 36931259]; SFPQ (IntAct) [PMID 28877994]; SGF29 (IntAct/BioGRID) [PMID 28877994, 33961781]; SGTA (IntAct) [PMID 28877994]; SH3BP1 (BioGRID) [PMID 20697350, 32203420]; SH3GL1 (IntAct) [PMID 28877994]; SH3GL2 (IntAct/BioGRID) [PMID 12672817, 31413325]; SH3KBP1 (IntAct/BioGRID/HPRD) [PMID 17072306, 17606992, 20457601, 28514442, 28877994, 31142511 and 4 more]; SHKBP1 (IntAct) [PMID 28877994]; SIPA1L3 (IntAct) [PMID 28877994]; SLBP (IntAct) [PMID 28877994]; SLC25A41 (IntAct/BioGRID) [PMID 26186194, 28514442]; SMN1 (IntAct) [PMID 28877994].
CD2AP interacts with SMN2 (IntAct) [PMID 28877994]; SMTN (IntAct) [PMID 28877994]; SNRNP70 (IntAct) [PMID 28877994, 31413325]; SNW1 (IntAct) [PMID 28877994]; SNX18 (HPRD) [PMID 17072306]; SNX9 (IntAct) [PMID 28877994]; SORBS1 (IntAct) [PMID 28877994]; SORBS2 (IntAct) [PMID 28877994]; SOS1 (IntAct/BioGRID/HPRD) [PMID 14679214, 32203420]; SOS2 (IntAct/HPRD) [PMID 14679214]; SPAG9 (BioGRID) [PMID 22863883]; SPINT1 (IntAct) [PMID 28877994]; SPTAN1 (IntAct) [PMID 28877994]; SPTBN1 (IntAct) [PMID 28877994]; SQSTM1 (IntAct) [PMID 28877994]; SRC (IntAct/HPRD) [PMID 10339567, 28877994]; SRRM2 (IntAct) [PMID 28877994]; SRRT (IntAct) [PMID 28877994]; SSR1 (IntAct) [PMID 28877994]; STAP1 (IntAct/BioGRID) [PMID 26186194, 28514442, 33961781]; STAT1 (BioGRID) [PMID 35831314]; STAU1 (BioGRID) [PMID 36232890]; STK38L (IntAct) [PMID 30108113]; STOML2 (IntAct) [PMID 28877994]; STON2 (IntAct) [PMID 28877994].
CD2AP interacts with SYNJ2 (IntAct) [PMID 31413325]; TAF1 (BIND) [PMID 12808131]; TAS2R7 (IntAct/BioGRID) [PMID 26186194, 28514442, 33961781]; TCP10L (IntAct/BioGRID) [PMID 28514442, 33961781]; TCP10L3 (BioGRID) [PMID 33961781]; TIPARP (BioGRID) [PMID 35439318]; TJP2 (BioGRID) [PMID 34079125]; TPRKB (BioGRID) [PMID 35831314]; TRA (BioGRID) [PMID 17823309]; TRIM67 (BioGRID) [PMID 36215168]; TRIM8 (IntAct) [PMID 31413325]; TSC22D1 (BioGRID) [PMID 22863883]; TSG101 (IntAct/BioGRID) [PMID 17853893]; TTC27 (BioGRID) [PMID 26344197]; TWF1 (IntAct) [PMID 20360068, 20697350]; UACA (IntAct) [PMID 31413325]; UBC (IntAct/BioGRID) [PMID 20360068, 24039852]; UBE2A (BioGRID) [PMID 28031328]; UBE2I (BioGRID) [PMID 22203040]; UFD1 (BioGRID) [PMID 26344197]; USP34 (BioGRID) [PMID 22863883]; USP51 (BioGRID) [PMID 33961781]; USP8 (DIP) [PMID 19523899]; VCAM1 (IntAct/BioGRID) [PMID 19738201, 22623428]; VIRMA (BioGRID) [PMID 29507755].
CD2AP interacts with VPS28 (IntAct) [PMID 17853893]; VPS37B (IntAct) [PMID 17853893]; WASHC4 (BioGRID) [PMID 22863883]; WASHC5 (BioGRID) [PMID 22863883]; WDHD1 (BioGRID) [PMID 22863883]; WTIP (HPRD) [PMID 14736876]; YES1 (HPRD) [PMID 10339567]; YWHAG (IntAct/BioGRID) [PMID 36931259]; YWHAH (IntAct/BioGRID) [PMID 36931259]; ZRANB1 (BioGRID) [PMID 35944360]; ZYX (BioGRID) [PMID 26344197].
CD2AP is in a complex with AMOT (CORUM) [PMID 16678097]; ARHGAP17 (CORUM) [PMID 16678097]; CAPZA1 (CORUM) [PMID 16678097]; CAPZB (CORUM) [PMID 16678097]; PALS1 (CORUM) [PMID 16678097]; PATJ (CORUM) [PMID 16678097]; SH3KBP1 (CORUM) [PMID 16678097].